# wrinkly skin syndrome

Organism: Saccharomyces cerevisiae S288C
Source: Alliance of Genome Resources disease annotations
Evidence codes: IEA electronic annotation

A syndrome characterized by sagging or wrinkly skin, reduced skin elasticity, delayed closure of the fontanel, typically mild developmental delay, and variable other skeletal, neurological and facial features that has material basis in homozygous or compound heterozygous mutation in the ATP6V0A2 gene on chromosome 12q24.31.

Associated genes (2):
- STV1 (H(+)-transporting V0 sector ATPase subunit a): implicated via orthology, IEA based on ATP6V0A2 (Hsa)
- VPH1 (H(+)-transporting V0 sector ATPase subunit a): implicated via orthology, IEA based on ATP6V0A2 (Hsa)

Identifier: DOID:0112171
Synonyms: WSS
Parent terms: is a autosomal recessive disease; is a syndrome; is a cutis laxa
